Organism: Homo sapiens
Source: ChEA3 tissue library, innate immunity
Content: genes co-expressed with the factor in samples of this tissue

Co-expressed genes (299):
ELAC1, PLEKHG7, CTF1, WDCP, RNF25, FAM209B, PIDD1, ZNHIT2, RP11-577H5.1, RPL21P120, IGKV2-29, RP11-805L22.2, IGHV2-70, ZC3H10, SLC22A14, ASIC5, AL008723.1, H2BC19P, RP4-758J24.4, RP11-98L12.2, BUB1P1, MYCLP2, GS1-388B5.6, AC091813.2, RP11-655M14.14,
RP11-627D16.2, OR7E21P, TRBVA, DYNLL1P4, RP11-347H15.3, PHB1P15, PRY2, PRY, PTP4A1P3, GNAT3, RFPL4AP6, ATP5MC1P3, AC000041.10, ADAM18, TRBJ2-6, RP11-321E2.2, RIMKLBP1, BCRP2, RP11-730B22.1, TUBB8P1, IGHJ3P, NT5C1B, RP11-1036F1.1, CES1P2, TUBA4B,
PMS2P11, AC004980.8, SPDYE18, RFPL2, IDSP1, RP11-241F15.3, PHB1P6, CPHL1P, PCDHGB1, LINC00431, BANF1P3, OR4F13P, RP11-432M8.2, DUX4L17, AP003068.18, DUX4L26, LCN8, RPL7P21, RP11-52I18.1, AC002310.11, AC009413.2, RP11-432M8.5, RP11-277P12.6, ADAM5, SLC22A2,
CCN6, SAMD7, RP3-337H4.6, PPIEL, FANCD2P2, THOC6, IGHVII-28-2, FAM182B, AUP1, WNT16, UMODL1, RPL9P25, IGKV3D-20, NUBP1, NUTM2B, TBPL1, ADPRM, RP11-181C21.4, RP11-254B13.4, RFPL3S, ALKBH6, LRRC18, MTCP1, FAM209A, SDHAF1,
TRBJ2-2P, KXD1, PEBP1P3, PPIH, RP11-989E6.11, CNTNAP5, SLIRP-OT1, MRPL38, PIAS4, ZNF81, TPI1P2, PALM2AKAP2, MDP1, HOATZ, MROH7-TTC4, PIGHP1, NAXD, RP11-2J18.1, ZCCHC9, ZNF831, HECTD3, NAA60, BHMT, RP11-428G5.7, AGMO,
ASS1P1, STK16, TRMT61B, ZNF76, C1orf87, CMC4, FCRL3, IGKV3-20, PLG, RP11-313P13.4, RPL7L1P10, ZFAND2B, MTND2P12, NTMT1, ACTR5, EEF2KMT, MED7, ENSAP2, P2RX6, SNAP29, RP11-793H13.10, CSNK1A1P1, CTD-2545M3.6, CTD-2623N2.3, IGKV2D-29,
TNFRSF14, CHTOP, LCAT, APTX, ARL17A, TELO2, SP140, THADA, RP11-446E24.4, MTND5P2, MTG1, RP9P, SAXO2, AQP11, PRELID3A, RTL10, ADAM28, RP11-407P15.1, LRRC37A9P, STYXL1, DNM1P51, BMS1P4, SMIM29, DHRS7B, CYB561D1,
MRM3, RAB4B, PMCHL1, PINX1, NKIRAS1, XRRA1, RP11-809N15.3, LMF1, CFTR, ACVR1, G2E3, C1orf174, DGKG, SPSB2, RP11-762H8.2, AOPEP, LRRC14, SLC10A1, PMPCA, C3orf62, CDKN2AIP, SERTAD3, CENPBD1P, RP11-1277A3.2, AL138479.3,
LIPC, KTI12, ATP5F1AP10, NBDY, P2RX5-TAX1BP3, TRAPPC6A, COMMD5, DNAJB12, TRIM17, KRTCAP2, UBE2J2, ZNF576, ZNF747, BPIFB1, HGS, PSMB4, ZNF223, ORMDL2, SPATA2P1, YY1AP1, BET1L, CFAP52, CIAO2B, ELP4, SSR2,
CYB561D2, B3GAT3, SSX7, LRRC77P, OVCA2, NBR2, SSNA1, ZNF491, BLOC1S2, CH17-264B6.4, H2AZP1, RPL13AP7, SLC25A19, AC006335.11, TRBJ2-7, ZKSCAN7, TRNT1, EIF4E2, SIRT6, DIABLO, DOLK, GLE1, FLAD1, RFXANK, DMAP1,
SUMO3, BIN3, TRHDE, QTRT1, ERI3, PCDHGA1, IGHV3-21, RP11-274B21.13, RAE1, RP11-79D8.2, RP11-270C12.3, SLC33A2, TTPA, DDX49, RP11-2C24.9, SF3B5, PIGH, PEDS1, LYPLA2, TTC22, GYPC, ARPC4, ZBTB45, BCS1L, BCL7B,
NOX1, CRYGS, SGTA, IRF9, ZNF524, SCNM1, RPL23AP65, TTLL13, EEF1AKMT1, ELK3, TM2D2, TMEM265, RERG, CTU2, RP11-507M3.1, DPP7, PTRH1, ALKBH4, NPB, CISD3, RP11-2I17.1, ZFPL1, TBC1D22A, ZFYVE27

Transcription factor: ZNF691 (zinc finger protein 691)
